Cardiovascular Diseases [unspecific]
Homo sapiens, miEAA, HMDD precursor

microRNAs (67):
- hsa-mir-645
- hsa-mir-145
- hsa-mir-208a
- hsa-mir-9-2
- hsa-mir-106a
- hsa-mir-423
- hsa-mir-100
- hsa-mir-324
- hsa-mir-223
- hsa-mir-195
- hsa-mir-199a-2
- hsa-mir-22
- hsa-mir-9-1
- hsa-mir-221
- hsa-mir-940
- hsa-mir-210
- hsa-mir-200c
- hsa-mir-33a
- hsa-mir-32
- hsa-mir-1248
- hsa-mir-506
- hsa-mir-132
- hsa-mir-30b
- hsa-mir-425
- hsa-mir-451a
- hsa-mir-18a
- hsa-mir-637
- hsa-mir-19b-1
- hsa-mir-487b
- hsa-mir-15b
- hsa-mir-99a
- hsa-mir-199a-1
- hsa-let-7b
- hsa-mir-188
- hsa-mir-503
- hsa-mir-330
- hsa-mir-222
- hsa-mir-143
- hsa-mir-106b
- hsa-mir-150
- hsa-mir-144
- hsa-mir-10b
- hsa-mir-140
- hsa-mir-9-3
- hsa-mir-2861
- hsa-mir-758
- hsa-mir-126
- hsa-mir-133a-1
- hsa-mir-92a-1
- hsa-mir-146a
- hsa-mir-133b
- hsa-mir-155
- hsa-mir-499a
- hsa-mir-19a
- hsa-mir-367
- hsa-let-7a-5p
- hsa-mir-21
- hsa-mir-17
- hsa-mir-151a
- hsa-mir-3960
- hsa-mir-378a
- hsa-mir-27b
- hsa-mir-6086
- hsa-mir-133a-2
- hsa-mir-20a
- hsa-mir-34a
- hsa-mir-23a
